Organism: Homo sapiens
Source: Harmonizome dataset GeneRIF Biological Term Annotations
Set type: biological term
Association: gene-biological term associations from literature-supported statements describing functions of genes
Measurement: association by literature curation

Genes (8):
AGTR1, FTMT, FXN, HFE, NFE2L2, PPARGC1A, TNNI3, TNNT2

Gene list: friedreich
